phosphatidylinositol 3-kinase inhibitor activity
Sus scrofa, Gene Ontology annotations

Binds to and decreases the activity of a phosphatidylinositol 3-kinase (PI3K).

Identifier: GO:0141039
Parent terms: is a phosphatidylinositol 3-kinase regulator activity
Aspect: molecular function
Evidence codes: IEA electronic annotation

Genes annotated directly: enables, IEA (4):
- ATG14 (autophagy related 14)
- PIK3IP1 (phosphoinositide-3-kinase interacting protein 1)
- TRIM27 (tripartite motif containing 27)
- WDR91 (WD repeat domain 91)
